# TG(16:0/22:2(13Z,16Z)/22:6(4Z,7Z,10Z,13Z,16Z,19Z))

Organism: Homo sapiens
Source: Harmonizome dataset HMDB Metabolites of Enzymes
Set type: metabolite
Association: protein-metabolite associations by manual literature curation
Measurement: association by literature curation

Genes (34):
APOA1 APOA4 APOA5 APOB APOC3 APOE CD36 CEL CES1 CETP CPT1A CPT1B CPT2 DGAT1 DGAT2 LIPA LIPC LIPE LIPF LIPG LPL MGLL MOGAT1 MOGAT2 MOGAT3
MTTP P4HB PLB1 PNLIP PNLIPRP1 PNLIPRP2 PNPLA3 PNPLA4 SLC27A1

Link: http://www.hmdb.ca/metabolites/HMDB44415
